GO term: cardiac endothelial to mesenchymal transition
Species: Homo sapiens
Database: Gene Ontology annotations
Description: A transition where a cardiac endothelial cell loses apical/basolateral polarity, severs intercellular adhesive junctions, degrades basement membrane components and becomes a migratory mesenchymal cell. Endocardial cells (specialized endothelial cells that line the heart) undergo EndMT, and give rise to mesenchymal cells necessary for proper heart development. EndMT, specifically generates valve progenitor cells that give rise to the mitral and tricuspid valves. EndMT also contributes to endocardial cushion formation, as well as to generation of cardiac fibroblasts and smooth muscle cells, but not cardiac myocytes.
Identifier: GO:0140074
Synonyms: EndMT; EndoMT
Parent terms: is a mesenchymal cell differentiation
Aspect: biological process
Evidence codes: IEA electronic annotation; ISS sequence or structural similarity

Genes annotated directly (1):
- SEMA3C (semaphorin 3C): involved in, ISS (part of outflow tract septum morphogenesis); IEA
